# 16228831-Table3

Organism: Homo sapiens
Source: Enrichr library GeneSigDB
Set type: gene signatures transcribed from tables of published papers
Resource: https://pubmed.ncbi.nlm.nih.gov/22110038/

Genes (42):
- AC106788.1
- KHSRP (KH-type splicing regulatory protein)
- DOCK6 (dedicator of cytokinesis 6)
- LXN (latexin)
- RP13-178D16.1
- ATG4B (autophagy related 4B cysteine peptidase)
- NTRK3 (neurotrophic receptor tyrosine kinase 3)
- LAMP1 (lysosome associated membrane protein 1)
- PLXNB2 (plexin B2)
- ATG5 (autophagy related 5)
- SCP2 (sterol carrier protein 2)
- AGAP11 (ArfGAP with GTPase domain, ankyrin repeat and PH domain 11)
- PIK3CG (phosphatidylinositol-4,5-bisphosphate 3-kinase catalytic subunit gamma)
- CD48 (CD48 molecule)
- TGM2 (transglutaminase 2)
- ADAM28 (ADAM metallopeptidase domain 28)
- TYK2 (tyrosine kinase 2)
- ATP5F1C (ATP synthase F1 subunit gamma)
- DNASE1L3 (deoxyribonuclease 1L3)
- RAB27A (RAB27A, member RAS oncogene family)
- AP5M1 (adaptor related protein complex 5 subunit mu 1)
- AMPD1 (adenosine monophosphate deaminase 1)
- ITM2A (integral membrane protein 2A)
- HSPA1B (heat shock protein family A (Hsp70) member 1B)
- TMEM184B (transmembrane protein 184B)
- SUCLG1 (succinate-CoA ligase GDP/ADP-forming subunit alpha)
- FAS (Fas cell surface death receptor)
- NSUN5P1 (NSUN5 pseudogene 1)
- CDC37 (cell division cycle 37, HSP90 cochaperone)
- PTGER2 (prostaglandin E receptor 2)
- PYY (peptide YY)
- AGRN (agrin)
- COX7C (cytochrome c oxidase subunit 7C)
- CCDC121 (coiled-coil domain containing 121)
- CDC42 (cell division cycle 42)
- HNRNPDL (heterogeneous nuclear ribonucleoprotein D like)
- VPS16 (VPS16 core subunit of CORVET and HOPS complexes)
- NDUFB4 (NADH:ubiquinone oxidoreductase subunit B4)
- LARP1 (La ribonucleoprotein 1, translational regulator)
- COX5B (cytochrome c oxidase subunit 5B)
- CLIC2 (CLIC family member 2)
- PTP4A1 (protein tyrosine phosphatase 4A1)

Study: PMID:16228831
